# voltage-gated calcium channel activity (GO:0005245)

Organism: Caenorhabditis elegans
Source: WormEnrichr library Coexpression Predicted GO Molecular Function 2018
Set type: genes predicted for the term from their co-expression with genes already linked to it

Genes (200):
npr-18, pde-4, unc-86, glr-5, egl-47, kcnl-3, cfi-1, tmc-1, aex-3, exc-7, zfh-2, pitp-1, kcc-2, twk-43, kin-29, snt-7, arrd-17, lev-1, gpa-7, seb-3, stn-1, unc-53, glc-4, cest-19, cmk-1,
marc-5, pde-1, unc-8, sta-1, dop-6, ida-1, gpa-2, sulp-1, unc-14, kvs-2, rab-3, mec-4, dyn-1, cccp-1, kin-2, ptp-3, unc-18, slo-1, unc-10, saeg-1, unc-58, twk-29, sbt-1, trp-2, ptl-1,
cdkl-1, atgp-1, acr-19, dgk-1, gar-2, sad-1, cpna-5, lron-14, dop-1, avr-14, twnk-1, unc-25, snt-3, rab-37, abts-3, cka-2, M03C11.1, lgc-50, unc-43, slo-2, kvs-1, npr-16, klu-2, tom-1, gbb-2,
lin-14, unc-73, che-3, inx-1, cdk-14, lgc-56, kin-36, eat-4, mec-1, tbc-16, ccb-1, ubc-17, unc-2, shk-1, unc-80, mgl-2, lgc-4, trp-1, tpa-1, lgc-38, tba-5, flp-9, kcnl-1, clip-1, unc-9,
ncx-4, rpm-1, tax-6, flp-1, npr-27, kcnl-2, exp-2, nep-2, che-7, tyra-3, kvs-3, B0198.3, tbc-8, gpa-3, unc-16, irk-1, scd-2, rrc-1, gbb-1, ser-2, glr-1, lim-4, twk-7, unc-13, pag-3,
tyra-2, unc-47, cha-1, dop-2, plc-1, shl-1, lgc-55, unc-36, acr-12, unc-31, ncx-5, pef-1, gar-3, dop-3, lgc-57, cat-1, lgc-46, shw-1, mapk-15, ckk-1, daf-37, acr-2, cho-1, egl-21, trk-1,
hda-4, unc-49, lgc-39, mgl-3, unc-68, amt-3, snt-1, gnrr-4, tag-180, mec-7, cal-4, lgc-58, F21D12.3, H10E21.5, npr-3, snt-4, klu-1, aat-5, twk-17, sem-4, syd-1, cca-1, jnk-1, gar-1, klp-4,
flp-18, gpcp-1, glc-3, unc-77, dep-1, aex-6, dlk-1, glr-3, egl-2, pdfr-1, mec-2, unc-82, ckr-2, F10E7.9, camt-1, tbc-18, unc-103, lgc-41, cpna-4, twk-39, unc-104, unc-7, hif-1, egl-19, dop-5
